Organism: Homo sapiens
Source: Harmonizome dataset PFOCR Pathway Figure Associations 2023
Set type: pathway

Genes (13):
BAX, BST2, GBP1, IFI35, IFNG, IRF1, IRF9, JAK1, PAICS, PIAS1, STAT1, TYK2, TYMP

Gene set: PMC3108467__F4
IFN signaling pathway coded with identified proteins on day 7 postinfection (Pathway Figure Optical Character Recognition, )
Study: PMC3108467
Link: https://pfocr.wikipathways.org/figures/PMC3108467__F4.html
